Organism: Homo sapiens
Source: Harmonizome dataset GeneSigDB Published Gene Signatures
Set type: PubMedID
Association: gene-PubMedID associations by PubMedID of publication reporting gene signature
Measurement: association by data aggregation

Genes (15):
ACADM, CKB, CLIC6, COL1A2, CPA2, ESRRG, GPR155, HEXB, MET, MICAL2, SLC60A1, TMEM116, TMEM161B, UBE2QL1, UCP2

Gene list: 18321301-Table2c
Study: PMID:18321301
Link: http://genesigdb.org/genesigdb/signaturedetail.jsp?signatureId=18321301-Table2c
